Effector Memory CD8+ T Cell Liver Human
Homo sapiens, Enrichr library CellMarker 2024

Set type: marker genes of a cell type
Resource: http://bio-bigdata.hrbmu.edu.cn/CellMarker/

Genes (10):
KLRC3 CD52 CXCR3 CX3CR1 FCGR3A CD8B ITGA1 IFNG FGFBP2 CD8A
